microRNA set: detection of stimulus (GO:0051606)
Species: Homo sapiens
Database: miEAA, GO Annotations indirect mature

microRNAs (46):
hsa-let-7a-2-3p hsa-let-7g-3p hsa-miR-101-3p hsa-miR-10a-5p hsa-miR-10b-5p hsa-miR-126-3p hsa-miR-1277-5p hsa-miR-140-3p hsa-miR-144-3p hsa-miR-15a-5p hsa-miR-16-5p hsa-miR-182-5p hsa-miR-185-5p hsa-miR-190a-3p hsa-miR-192-5p hsa-miR-21-5p hsa-miR-214-3p hsa-miR-26b-5p hsa-miR-302c-5p hsa-miR-335-5p hsa-miR-361-3p hsa-miR-3692-3p hsa-miR-4306 hsa-miR-4327 hsa-miR-4428
hsa-miR-4475 hsa-miR-4479 hsa-miR-4484 hsa-miR-4644 hsa-miR-4703-3p hsa-miR-484 hsa-miR-486-5p hsa-miR-5011-5p hsa-miR-548an hsa-miR-552-5p hsa-miR-6083 hsa-miR-6512-5p hsa-miR-652-5p hsa-miR-6732-3p hsa-miR-6768-3p hsa-miR-6770-5p hsa-miR-6885-3p hsa-miR-6892-5p hsa-miR-7161-3p hsa-miR-7852-3p hsa-miR-877-3p
